# mesenchymal smoothened signaling pathway involved in prostate gland development

Organism: Rattus norvegicus
Source: Gene Ontology annotations
Aspect: biological process
Evidence codes: ISO sequence orthology

The series of molecular signals generated as a consequence of activation of the transmembrane Smoothened-type protein in the mesenchymal cells of the prostate that contribute to the progression of the prostate over time. This process contributes to lung development.

Genes annotated directly (1):
- Shh (sonic hedgehog signaling molecule): acts upstream of or within, ISO

Identifier: GO:0060783
Synonyms: mesenchymal hedgehog signaling pathway involved in prostate gland development; mesenchymal hh signaling pathway involved in prostate gland development; mesenchymal smoothened signalling pathway involved in prostate gland development
Parent terms: is a smoothened signaling pathway; part of epithelial-mesenchymal signaling involved in prostate gland development
